# periventricular stratum of r5BM

Organism: Mus musculus (genes given as human orthologs)
Source: Harmonizome dataset Allen Brain Atlas Adult Mouse Brain Tissue Gene Expression Profiles
Set type: tissue
Association: gene-tissue associations by differential expression of gene across tissues
Measurement: gene expression by in situ hybridization

High expression (1006):
ITGA2 PARD6G CAPZA3 GHRH TRMU PRXL2B CPAP AICDA HAPLN2 GALR2 SNRPD3 LATS1 REL TPPP2 FTMT SERAC1 OTX1 BCL2L14 CACTIN PLP1 CSTA EIF2B3 KIF13B FASTK MAST4
OFD1 ARTN ZFX ANKRD28 WDR37 ACTB TMC2 CRAMP1 APOBR SLC35B1 FAN1 ADPRH LTA4H COG5 CHRNA1 ERMARD LYRM4 ATP8B1 ITPR2 ONECUT2 ADH5 MRPL22 DCAF11 SLURP1 ARFGEF2
CEBPG NINL PLAAT5 GABPA GALNTL5 IL4 SLU7 DARS2 TSPAN32 FAM227A PCDHGA3 ELAPOR2 PRAM1 IL7R MBTPS2 MINAR1 TTI2 TFR2 CYP2S1 ELOVL1 GAS2L1 TUFM PKD2L1 HPX RHOT1
TBC1D2B SDAD1 FBXO33 ZNF276 ZNF398 KLHL26 BIN3 ESRRB TMEM260 TAS2R7 TYW3 MED19 GAB1 SENP8 EVA1B TADA2B CCDC61 LINGO4 NAPSA UTP15 LEPROTL1 ENPP4 SLC24A1 LCN9 DIP2C
SYCP2 SLC25A5 MPC1 MYH7 TAF7L FASTKD1 PLAC8 NSUN6 JAM3 S100B DMAC2L HNF1A TLL1 APCS SCAP SPMAP2 USP49 MIP CCR4 BYSL ANKRD34A ADAMTS7 RHAG IQCH SPTLC2
SKP2 CLASP2 POLH DMBX1 NOL7 KLF6 GPR37 MCTS1 OR8D4 JHY EMC10 EIF2AK1 TALDO1 AURKA ITGAD LMOD2 IL33 PHGDH PHLPP1 HMGB4 NMRK1 PRDM10 IGF1 ADIPOR2 EIF3J
KCNE3 EIF2S3 CCDC97 AARD PRR5L C1GALT1C1 APBA3 FEZ1 FAM81B DAPK3 MGAT4B PBDC1 ZFP2 PDE6D PPIP5K2 USP54 NDE1 NME5 IFNGR1 RIGI COA4 TFPI XIRP1 ABHD8 BEND3
NPHP3 CCDC6 CSF1 SLC2A2 ARMCX5 PPFIA1 ZNF112 AARS1 FGFRL1 CFAP221 MRPL35 TAAR5 PIK3C2G TM2D3 COL19A1 PDE7A PTCD3 TSHB REM1 VWA8 PRSS38 PARG HMX3 SYDE2 S100A16
EIF4EBP3 POU2AF1 RMDN2 DCLRE1C GKAP1 AMER1 ART3 PADI1 RMND5A IBTK PPP1R14A RBL2 MICB DCDC1 LEPROT FAM162A BOLA1 CKAP2L ISCA2 BHMT2 PLEKHH1 CCDC116 CYTH2 SEC23A ELF4
TMEM67 CLK2 POU2AF3 ZSCAN30 DTX3 EGFL8 CGAS KRT40 TEX44 RAB29 GJB1 AOC2 GLYAT RIDA CCDC184 PNPLA5 RIC3 SPTSSA CDC50B TASL CYP7A1 TSKU MINPP1 AP3S2 MYO1D
DENND3 ADAMTSL2 TUBGCP4 PADI4 UGCG CRYAB MFN2 PSEN1 CATSPER2 ZBTB14 MBD4 SH3RF3 SAP30L GREB1L PNPO PHB1 CAVIN4 TPT1 ZNF879 EDIL3 PC SAR1B PRPF40B SCRN3 EMD
TSSC4 NDRG1 ALDH1A3 ADSS2 FA2H CDCA7 RAD50 LRP2BP THUMPD2 PDZD7 TJAP1 UBE2V2 TPGS2 SMIM23 KANSL1L BPGM OR4N5 BCL2L1 DNAAF9 CHURC1 ZBTB1 TMTC3 BMP8A CLEC4D MINDY1
ATP1B4 NDST2 PIK3CA MAFK TSTD2 LRRC8C ZCWPW1 CTRL P4HTM BPNT1 RAB22A SENP5 PRDM14 AGAP3 ATP2B3 UBQLN1 SLC25A10 FAM53C TBC1D25 WDR20 PPY NT5C3A STAG3 CSGALNACT2 PPP2R1A
VEPH1 TTC39A SERPIND1 RNF6 TRPV1 IGF2R OLIG3 PIK3AP1 ALKBH2 RNF128 RRAGC CYTL1 ADCY3 MRPS15 ERVFRD-1 STC2 AP2M1 LIN9 ZNF786 SMTNL2 YJU2B KLK7 ZNF397 ADSS1 IFNE
BIVM MB CCDC39 HYAL2 CPEB3 SALL3 WDR41 POLR2M RNF217 SIRT2 RASGRP3 TRIP11 FAF2 MOV10L1 TMEM54 CCNO GCC1 RAG2 TRIM8 MASTL DSC2 VCPIP1 ISG20 BOD1 ERAP1
DNAJC5B ATF4 HAPSTR1 PYCR3 GIMAP4 PSME3IP1 SLC18A3 SERPINB8 CXCL3 DNAJC27 SPAST CSTB UCP3 RB1CC1 C20orf141 RFXANK YARS1 RGS5 WASHC5 KDM2A SNTA1 RPL17 AGR3 LYPD4 ADGRG4
C16orf95 MRGPRG OSBPL7 LNX1 MOBP TOR1AIP1 BLVRA RAVER1 SAMD15 SLC38A10 SLC38A12 PEX16 NRBP1 TM9SF4 PCDHB1 SOX13 ABCC2 DNAJC5G SOX10 MMACHC TRAF3 CCDC38 SELENOI MIS18BP1 NRF1
GFRAL ST18 ENPP6 CLEC5A FBXL7 TMEM52B MRPL4 EPS15L1 SNX32 KLHDC9 CCNH NUDT22 GNS ZNF704 SLC25A12 ZNF174 SLCO3A1 APOB TMEM253 COA3 COX19 DDX11 TSC22D3 PRELID3A MRPS9
NFATC3 P2RY13 PSMA6 PNMA5 CR2 RP1 C20orf173 QNG1 SNRPN LGALS1 INO80D RAPGEF6 MFSD12 CLDN14 NLRC4 NACC1 SSBP3 ZSCAN29 CTNNA3 PHF20 CPEB2 GPHN ZNF641 RTRAF HLX
UBE2N KCNH2 DYTN RBMS1 GMPS CD320 SLC6A9 BICRA KCNS3 P2RX5 ABTB1 HAS3 POLG HS6ST3 ZNF622 WDR75 CMTM5 RECQL4 ABCA13 RABEP2 UNC5B SECISBP2L PIGX COPS7A SNN
MAP2K6 TFAP2C MAP1LC3B VSIG10 SOWAHB PITPNM3 KLC4 GDF15 TMEM165 SPATA20 MKKS CYP4F2 TBATA CD80 FANCD2OS SRI SNX27 POFUT2 GSN PPA1 GARS1 ZNF665 AVPR2 NOBOX MTRFR
GNRHR NDUFA1 HOXC13 C9orf72 TRAPPC8 XTBD1 GALC KIAA0930 ATPSCKMT COPRS ZNF251 PI4K2A FCHO2 AGRN XKR5 EPPIN PRPS1L1 DHX35 SNAP23 RASA2 GFRA3 CANT1 KRT26 OSBPL9 LRRC47
PSAPL1 SLC2A1 NDUFA6 SIN3A ZNRD2 RRAS IMPA1 THOC5 PADI2 EHMT2 GPC2 CHDH NODAL ANLN BCL10 TDO2 IDUA KAT8 TARM1 SYPL1 MAP1LC3A TPO PGAP4 CHD6 EIF5A
PEBP4 ZNRF4 GEMIN7 AWAT1 CNTNAP2 HSD17B14 GUCY1A2 MCF2 DYNC1H1 ATP5MG AKAP11 STK3 TMC1 CLDN22 TMC4 FTSJ3 PSMA7 LOC102288414 NR2C2 AZGP1 MTREX XPO4 COG6 FTO SLCO2A1
RHOA RNASE2 PYGO1 PCYT1A PLEKHM1 NDUFB6 ADAMTSL4 EMP2 BIN1 PSMC6 PRDM2 AGTPBP1 WASHC4 G6PC3 KIF17 DRC10 KLK6 SACK1D ASCC3 NCKAP1 NUDT15 TMEM175 SCNN1G NMRK2 QRICH2
TCHP KIDINS220 PDE3A ZFP3 PLIN3 AGPAT3 DNAJC25 PTCRA AGPAT4 TEDC2 MICOS10 EMILIN3 SRP68 FDXACB1 TRIM71 TLN1 CELSR1 SRP54 CIMAP1A HCN2 MYH10 PSME3 MYB FAM124B PRKRA
PRKN DDX3X ACHE RNF13 TTC24 C10orf88 ACTR10 SGO1 PRODH2 ADAMTS17 PPFIBP2 OR6A2 MAPK12 GPR160 KNSTRN SNX6 MAD1L1 NT5DC3 TBC1D9B TSPAN17 ACLY VDAC3 CCDC138 UBE3C TCF19
MED18 C1QB MED8 CCDC106 C1orf115 XRRA1 SYT3 CYP1A1 RBBP5 FIG4 CATSPERZ NKIRAS2 CDC16 CDC42BPG OVCA2 MAG FGF19 ESPL1 ASB1 SUPT5H SLC22A15 GATM MOCS2 RALGPS1 TMEM192
IFNK IFT43 LYPD3 PIGV GSTM2 BBC3 RASA1 GPX2 ABCC8 NEIL1 KRT75 TC2N PACS2 PINX1 TSSK3 SLC25A40 BRF2 TAFAZZIN PSMF1 HOPX UBXN1 LRRC27 WWOX DERL3 LNPK
LIPT2 CIAO1 TBX21 ZFP91 FNDC5 CCDC137 ITGA6 GINS1 VEGFB PACRG LSM14B APOL2 PEX5L CLPS RTF1 LOC100505478 DIP2A PLEKHG3 BACE2 TEX2 VSX2 FGF4 TMPRSS5 CLASP1 EHF
NSD2 B3GALT5 MS4A5 SIAE CBX8 TTC7A RBM12B IDH3B NPDC1 CEP57 TAS1R2 EVX1 SEPTIN14 GORASP2 SCAPER RHBDD3 ZNF48 CATSPER1 ANGPT1 TJP3 RINT1 PGGHG DSE FOXA3 GREM2
QPRT PELO DENND5A GLYR1 MAEA RAB11A COPS3 CD55 YWHAE STXBP1 HMX1 ACTN2 CLPTM1 MID1 HSP90AB1 KLHDC10 C4orf51 CD83 TNN DHRS1 ADORA3 IFT81 TTBK2 UBE2J1 ZNF280C
ZCCHC17 KRT17 SMIM12 BRCC3 KYAT3 GBX1 TMCO1 PRORP SLC39A9 PDSS2 FMNL3 PRPH2 KLB GLRX3 QKI HSPA4L DAAM1 SDR39U1 TMEM89 ZC3H11D SKIC3 EFCAB14 ETNK2 LDHD PRIM1
PPP2R5E B4GALNT2 SAE1 PARP16 KNL1 COLGALT1 DECR2 CUL5 NUDT14 NFYA ARV1 PRPF4 PTPN20 TAF1B FRMD4B DENND2C NDUFA5 MID2 STPG4 TRIM21 CYP2U1 UBQLN3 MRGPRX2 DNA2 NIF3L1
ZFYVE9 RNF151 POLD4 CPD EPB41L3 ABLIM2 APOO ZNF217 NHLH1 HP KRT16 RAF1 UAP1 SLC16A6 KCNH8 SPRYD7 RXFP1 ERGIC1 UTP14A NOX3 ERAL1 PBRM1 GGPS1 COMMD9 PTPRCAP
CEP162 TTC21B MYCT1 MAP3K4 CD3E MOG MMP19 CLCN2 CA2 SETX GPRIN2 HK1 DMP1 CLDN11 MRPS11 CERS2 BNIPL MCM9 BCAT1 TPST2 TOM1L2 AKR1B1 PLIN4 ELOVL5 VPS52
ASPM FNTB NUS1 ADAM9 BCL2 TMEM135 SEMA3D TRAPPC3 COA8 EGLN1 FAM170A TBC1D15 HSPD1 RBM18 TNFSF13B ABHD17A CEP72 RNF168 GAN DMAC2 PDE3B TAGLN2 TMEM60 TRIM63 PHYKPL
HOXB13 FRS3 BTD TAS2R39 MCRIP1 PARD6B GLRB MAB21L2 PSMC1 SHE HJURP ZNF106 IRAK1 OR1J1 GPSM3 PARPBP NRG3 MAP2K3 RNF208 RUVBL1 TTBK1 KARS1 MAP2K7 SLFN5 ALOX5
CLOCK TMT1A SACK1C PAPPA RNF41 PLCD4 TMEM250 OSGEPL1 LEMD3 ANKRD34B GLUL ANKRD13D SLC4A8 GRSF1 SYCE2 CUEDC2 PTK6 NOC3L PTTG1IP SUDS3 AGBL2 ALDH1B1 IL5 AANAT SPINT4
LAPTM4B PHETA2 SLC25A17 KIF23 COMMD8 FTH1 MSH5 CLEC12B MTRR SLC35A5 APLP1 KLHL34 PYGM OMD DYDC2 SLCO2B1 ALDH3A1 PFKFB2 PLXNA3 MROH7 BSDC1 COG3 COPS5 KCNJ10 ZC3H12C
HSPBAP1 RORC AIFM2 PHB2 ARHGEF1 TRMT112

Low expression (587):
BIK, TM9SF1, NATD1, MMP1, NETO2, EDARADD, WDR64, MTG2, SYTL4, RPTN, ICOS, GDF6, POMGNT1, MFAP5, KLK12, PDK1, GAL3ST3, PAN3, AP1S2, FGD6, CORO1A, GUSB, XRCC4, OR4B1, MYNN,
CCDC59, BHLHA9, NAA35, AREG, MPIG6B, C19orf25, CYRIA, COL7A1, DDX54, TBPL1, TLCD4, CXCL17, PLEKHF1, SGCE, MPP3, MEI4, CYP2C9, LAP3, CSTPP1, DHX33, TMEM88, GALNT18, CALML4, TASOR, C16orf46,
SCN3A, C3orf70, CA4, UTP4, CELF3, IRF5, LRRC2, ITM2C, TRAM1, MFAP3, MPV17L, AP3M2, KLK10, WDR38, SPMIP8, GIN1, CACNG3, CDCA5, OR1Q1, PLA2G3, SDS, TSLIG2, XPO1, MRI1, NSMCE4A,
SLC46A1, KCNU1, MAP10, ERLEC1, SLC38A5, SOCS6, BPTF, TRAF1, PPP1R17, IL16, MAIP1, GTF2E2, NAT14, PRR23A, CUL7, SHISA5, OSBPL10, GLIPR1L2, NAA15, XKR4, MAJIN, HOOK1, ST8SIA2, LDB2, FNDC7,
IGFBP5, GARIN5B, PCSK5, MACC1, AP1S3, GDPGP1, SORCS2, FOXO1, FAM89A, RAP1B, CENPT, RIPK1, SLC51B, TENT4B, TTC13, ATXN1, ARHGEF18, RGMB, AADAT, SPRY4, SSC5D, BTBD9, RAPGEFL1, SETDB2, RRP9,
KRT15, SPTLC1, CIC, TMEM164, LRFN4, INTS13, HMGCR, MELTF, C1orf56, ALPL, TIMM17B, HEBP1, MEF2D, NTMT1, CTXN1, FRMD6, SCN5A, SDHAF2, HSD3B7, CHST4, CINP, NPFFR2, SP7, POLR1D, PCDH20,
PCDHGB3, LMO2, SEC61A1, PIK3R6, FGFR4, PROZ, TPD52, ICAM2, EYA1, DDX39B, RIPOR2, CNGA2, TBC1D10A, LOC728637, SLC25A41, CZIB, SAA2-SAA4, MCOLN2, FYB2, EIF4EBP2, NABP2, ITPRIPL1, CXCR3, SLITRK5, ZNF14,
THYN1, RSL24D1, AGPAT1, THOC2, WBP11, NCKAP1L, PLA2G10, SCAI, RNPC3, SSH1, SLC28A1, FRMPD2, UNC13B, NIBAN2, ERBB2, STK32C, CPT1B, RGS14, SI, ANGEL1, CDK5R1, TMEM132D, SYNGAP1, GRIK3, LRG1,
EFCAB7, PTPN13, USP15, SLC66A2, RASSF9, F2RL1, PPP1R3C, LYPD1, FAM32A, RS1, NCAN, KIT, PLCG1, KLK5, HES5, POLR2D, DIS3L2, LPAR2, VSIG4, BKGD, H2AC25, SOBP, CAMK2B, TMEM150B, USP6NL,
MXRA8, ZFAND3, KCTD13, CDK7, DCPS, SNX11, CRISPLD2, EFHB, POLE2, METTL22, SLC43A3, GET4, ARFGAP1, XRCC1, COL1A2, KDELR1, UNC45A, SIL1, HLTF, NUP88, PIWIL2, GTSF1, LIPG, DIDO1, RETSAT,
TMC3, EIF4E3, SARNP, B3GNT3, TICAM1, REEP2, MOXD1, MTERF4, USP30, RBM4B, KANSL1, LCMT1, DDOST, AADAC, MFAP2, FAM110A, SMTNL1, HTRA3, ELMO2, ZMAT1, STAT5B, PPP6R1, TWSG1, C5orf47, EDAR,
MAT2A, TMEM213, ERRFI1, LUM, NHLRC3, DYNLT1, POGK, SDC4, PSMB5, COA5, CNFN, SPIC, PIKFYVE, PHTF2, TMEM100, EMILIN1, CNOT4, ST8SIA6, NCSTN, DIABLO, MATCAP1, SLC35D3, UBTF, ATF7IP, CCAR1,
FOXH1, KMO, TINAGL1, PRND, FAM133B, APOH, LOC152586, NCF2, PDE6A, MRPL38, CENPB, ZNF706, NOP16, COL23A1, TCEAL7, TM4SF4, BRINP1, CEP290, TPGS1, CPS1, INO80, TIMP2, OR7C2, OR4Q3, ASRGL1,
DNAJB5, KIF2C, DCST1, HHIPL2, B2M, LYRM2, TM4SF1, RPE, KCNMB1, LHFPL4, MMP2, CD47, CCL21, MYBPH, ASIC2, SIKE1, DISC1, CFAP90, MCUR1, SBNO2, MATN4, RETREG1, CEBPD, MPLKIP, GPX7,
SSR3, PSD3, POLR3H, EPN2, SUSD6, MICAL1, RAC1, FAM120A, EIF4B, MB21D2, GPR132, MORC1, EXOC3L4, SERPINA10, NRROS, ITLN1, ANO2, DHRS11, PLXNA2, CD28, BAZ1B, HEY2, CDX1, STIM1, TRIM60,
DNASE2B, MYOZ1, ICAM5, CD79A, GPC3, ETV4, MON1B, LOXL4, ARHGAP45, ROR1, WFDC2, LRRC56, EGR3, FGD2, RSU1, CTPS2, NMI, C5orf52, A4GNT, ARHGDIA, FAM161B, LSM2, BCL2L11, TIMMDC1, NCBP1,
APOBEC4, FBXO47, OSGEP, KALRN, TAOK1, PAH, SCLY, GTSF1L, ADGRB3, GPI, TNFRSF17, FABP6, TIA1, NMD3, LACTB2, PCDHB3, ITPKA, BTBD3, RLBP1, ZFP36, HIGD1C, GLP2R, DDIT4, BTBD8, GALR3,
LILRA5, MMD, SCAMP2, PSMA1, E2F7, UBALD1, ATR, SPAM1, SOX30, SPHKAP, TP53I11, SPP2, KCNH5, ADRA2C, CILK1, MEDAG, CD200R1L, C1RL, RASSF10, CEBPE, HARS2, SSTR4, FOXS1, OR5AR1, TEP1,
PLEKHA1, MECP2, SETD3, LOC728763, RPH3AL, C9orf78, INMT, TWF1, CYB561A3, GPR39, ZNF335, DCAF7, LCN12, CHTF8, ACTRT2, LRRC32, SLC2A8, ASXL3, PRDX6, RCN3, FBN2, PFKP, ZNF296, PITPNM2, RGL1,
STARD8, MARK3, PLXNC1, PPFIA2, NARF, VRK2, CFAP119, CD38, NAAA, STAC, ST6GALNAC6, HOOK2, CLIC3, HABP2, CTNND2, ACTL9, PDZD11, WSB2, IFRD1, STXBP5, FADD, MAFF, PRKCG, MROH6, CIB4,
SH3TC2, MGAT1, NME3, U2AF2, LEFTY1, LRRC26, DUSP26, SLC3A1, SLC33A2, BRD3, RNF25, MCCC2, RBP3, ISM1, PIWIL4, EAF2, ORC2, CAMK2A, KY, DHFR, FBN1, CFAP107, RGS9, FKBP1A, AMOTL1,
SEPTIN1, ARL13B, LTV1, GNB1, TTC8, ARNT, TMEM116, MYEF2, GGA1, RETN, PLEK2, RFC5, ZBTB44, FAM131A, CITED2, MSC, EVPL, TMC8, PRSS16, STK40, IRF2BPL, ANKDD1B, TKT, DALRD3, TOMM6,
CNNM4, ESRP2, LUC7L3, ZC3H12B, CTNND1, CEACAM19, AIDA, BCCIP, SARDH, DPF3, BRMS1, HMG20A, FAM167B, TAS1R1, IL17B, CFAP206, CLPSL2, SLAMF6, ROM1, BNIP2, UBE2I, OR1B1, LYRM9, HNRNPDL, OR5I1,
RBKS, GRIN2B, LHX6, HEG1, RASGEF1A, BLCAP, PDS5B, CLK4, METAP2, ALG3, STAMBP, CEP57L1
